# AMP-activated protein kinase activity

Organism: Macaca mulatta
Source: Gene Ontology annotations
Aspect: molecular function
Evidence codes: IEA electronic annotation

Catalysis of the reaction: ATP + a protein = ADP + a phosphoprotein. This reaction requires the presence of AMP.

Genes annotated directly (4):
- PRKAA1 (protein kinase AMP-activated catalytic subunit alpha 1): enables, IEA
- PRKAA2 (protein kinase AMP-activated catalytic subunit alpha 2): enables, IEA
- PRKAB2 (protein kinase AMP-activated non-catalytic subunit beta 2): contributes to, IEA
- PRKAG3 (protein kinase AMP-activated non-catalytic subunit gamma 3): contributes to, IEA

Identifier: GO:0004679
Synonyms: 5'-AMP-activated protein kinase activity; protein kinase A activity
Parent terms: is a protein serine/threonine kinase activity
